autosomal recessive polycystic kidney disease
Xenopus tropicalis, Alliance of Genome Resources disease annotations

A polycystic kidney disease characterized by the presence of multiple cysts located in the kidney resulting from ciliopathy that disrupts the function of primary cilium, inherited in an autosomal recessive fashion.

Identifier: DOID:0110861
Synonyms: AR-PKD; ARPKD; autosomal recessive polycystic kidney; polycystic kidney disease, infantile, type I
Parent terms: is a autosomal recessive disease; is a polycystic kidney disease
Child terms with annotated genes: polycystic kidney disease 4 (1); polycystic kidney disease 5 (1)
Evidence codes: IEA electronic annotation

Associated genes (36):
- LOC100491968 (complement C3): marker via orthology, IEA based on C3 (Hsa)
- ift88 (intraflagellar transport 88): implicated via orthology, IEA based on Ift88 (Mmu)
- LOC100497762 (complement C3): marker via orthology, IEA based on C3 (Hsa)
- LOC100492134 (complement C3): marker via orthology, IEA based on C3 (Hsa)
- panx1 (pannexin 1): marker via orthology, IEA based on Panx1 (Rno)
- slc4a2 (solute carrier family 4 (anion exchanger), member 2): marker via orthology, IEA based on Slc4a2 (Rno)
- nek8 (NIMA-related kinase 8): implicated via orthology, IEA based on Nek8 (Mmu)
- nek1 (NIMA-related kinase 1): implicated via orthology, IEA based on Nek1 (Mmu)
- cyp4b1.5 (cytochrome P450 family 4 subfamily B member 1 gene 5): marker via orthology, IEA based on Cyp4a1 (Rno), Cyp4a2 (Rno), Cyp4a3 (Rno), Cyp4a8 (Rno)
- bicc1 (BicC family RNA binding protein 1): implicated via orthology, IEA based on Bicc1 (Mmu)
- dzip1l (DAZ interacting zinc finger protein 1-like): implicated via orthology, IEA based on Dzip1l (Mmu)
- pkhd1 (PKHD1 ciliary IPT domain containing fibrocystin/polyductin): marker via orthology, IEA based on Pkhd1 (Rno) | implicated via orthology, IEA based on PKHD1 (Hsa); IEA based on Pkhd1 (Mmu), Pkhd1 (Rno); IEA based on PKHD1 (Hsa), Pkhd1 (Rno)
- pik3ca (phosphatidylinositol-4,5-bisphosphate 3-kinase catalytic subunit alpha): marker via orthology, IEA based on Pik3ca (Rno)
- LOC100492966 (A.superbus venom factor 1): marker via orthology, IEA based on C3 (Hsa)
- cdc25a (cell division cycle 25A): implicated via orthology, IEA based on Cdc25a (Rno) | marker via orthology, IEA based on CDC25A (Hsa), Cdc25a (Rno)
- tmem67 (transmembrane protein 67): implicated via orthology, IEA based on Tmem67 (Rno)
- pkd1 (polycystin 1, transient receptor potential channel interacting): implicated via orthology, IEA based on Pkd1 (Mmu)
- cyp4b1.2 (cytochrome P450 family 4 subfamily B member 1): marker via orthology, IEA based on Cyp4a1 (Rno), Cyp4a2 (Rno), Cyp4a3 (Rno), Cyp4a8 (Rno)
- alg9 (ALG9, alpha-1,2-mannosyltransferase): implicated via orthology, IEA based on ALG9 (Hsa)
- akt1 (AKT serine/threonine kinase 1): implicated via orthology, IEA based on Akt1 (Rno)
- gpbar1 (G protein-coupled bile acid receptor 1): marker via orthology, IEA based on GPBAR1 (Hsa)
- LOC108646250 (complement C3): marker via orthology, IEA based on C3 (Hsa)
- tsc1 (TSC complex subunit 1): implicated via orthology, IEA based on Tsc1 (Mmu)
- arl3 (ARF like GTPase 3): implicated via orthology, IEA based on Arl3 (Mmu)
- LOC100497914 (complement C3): marker via orthology, IEA based on C3 (Hsa)
- cftr (cystic fibrosis transmembrane conductance regulator): marker via orthology, IEA based on Cftr (Rno)
- LOC101734099 (complement C3): marker via orthology, IEA based on C3 (Hsa)
- ace (angiotensin I converting enzyme): marker via orthology, IEA based on Ace (Rno)
- cyp4b1 (cytochrome P450, family 4, subfamily B, polypeptide 1): marker via orthology, IEA based on Cyp4a1 (Rno), Cyp4a2 (Rno), Cyp4a3 (Rno), Cyp4a8 (Rno)
- c3 (complement C3): marker via orthology, IEA based on C3 (Hsa)
- cd14 (CD14 molecule): marker via orthology, IEA based on CD14 (Hsa)
- aqp1 (aquaporin 1 (Colton blood group)): marker via orthology, IEA based on Aqp1 (Rno)
- sclt1 (sodium channel and clathrin linker 1): implicated via orthology, IEA based on Sclt1 (Mmu)
- cyp4b1.6 (cytochrome P450 family 4 subfamily B member 1 gene 6): marker via orthology, IEA based on Cyp4a1 (Rno), Cyp4a2 (Rno), Cyp4a3 (Rno), Cyp4a8 (Rno)
- mtor (mechanistic target of rapamycin kinase): implicated via orthology, IEA based on Mtor (Rno)
- eln1 (tropoelastin 1): marker via orthology, IEA based on Eln (Rno)
